Relations of Homo sapiens DPH2 in MSigDB transcription factor motif sets, through Pathway Commons

DPH2 has its expression controlled by ELK1; LEF1; POU3F2; REST; STAT5A.